arthritis, juvenile rheumatoid; arthritis, rheumatoid; chronic childhood arthritis; rheumatoid arthritis
Homo sapiens, Harmonizome dataset GAD Gene-Disease Associations

disease cluster belonging to disease group immune (Genetic Association Database)

Set type: disease
Association: gene-disease associations curated from genetic association studies
Measurement: genetic association by data aggregation from genome-wide association and other genetic association studies

Genes (11):
- C5 (complement C5)
- CCL21 (C-C motif chemokine ligand 21)
- CD40 (CD40 molecule)
- CDK6 (cyclin dependent kinase 6)
- IL4 (interleukin 4)
- IL4R (interleukin 4 receptor)
- KIF5A (kinesin family member 5A)
- MMEL1 (membrane metalloendopeptidase like 1)
- PRKCQ (protein kinase C theta)
- STAT4 (signal transducer and activator of transcription 4)
- TRAF1 (TNF receptor associated factor 1)
